PRKRA (Homo sapiens): relations recorded in curated interaction databases

PRKRA interacts with AATF (BioGRID) [PMID 33961781]; ABT1 (BioGRID) [PMID 33961781]; ADAR (BioGRID) [PMID 24020926]; ADARB1 (IntAct/BioGRID) [PMID 32296183, 33961781, 35914814]; AGO2 (IntAct/BioGRID/HPRD) [PMID 16424907, 35831314]; APEX1 (BioGRID) [PMID 28986522]; APOBEC3C (BioGRID) [PMID 33961781]; APOBEC3D (BioGRID) [PMID 33961781]; APOBEC3F (BioGRID) [PMID 33961781]; AURKAIP1 (BioGRID) [PMID 33961781]; BAP1 (BioGRID) [PMID 35446349]; BCAR1 (IntAct) [PMID 28007913]; BEND7 (BioGRID) [PMID 33961781]; BMI1 (BioGRID) [PMID 24457600]; BMS1 (BioGRID) [PMID 33961781]; BOP1 (BioGRID) [PMID 33961781]; BRCA1 (BioGRID) [PMID 26831064]; BRIX1 (BioGRID) [PMID 33961781]; BTF3 (BioGRID) [PMID 33644029]; BTRC (BioGRID) [PMID 28049764]; BUD13 (BioGRID) [PMID 33961781]; C1orf35 (BioGRID) [PMID 24778252]; C7orf50 (BioGRID) [PMID 33961781]; C8orf33 (BioGRID) [PMID 33961781]; CAND1 (IntAct/BioGRID) [PMID 21145461].
PRKRA interacts with CBX6 (BioGRID) [PMID 33961781]; CCDC124 (BioGRID) [PMID 24778252]; CCDC137 (BioGRID) [PMID 33961781]; CCDC86 (BioGRID) [PMID 33961781]; CDC42 (IntAct) [PMID 21311754]; CDK12 (BioGRID) [PMID 33961781]; CDKN2AIP (BioGRID) [PMID 33961781]; CEBPZ (IntAct/BioGRID) [PMID 21900206, 33961781]; CENPC (BioGRID) [PMID 33961781]; CENPL (BioGRID) [PMID 33961781]; CENPN (BioGRID) [PMID 33961781]; CENPU (BioGRID) [PMID 33961781]; CEP126 (IntAct/BioGRID) [PMID 21900206]; CEP135 (IntAct) [PMID 35709258]; CEP63 (IntAct) [PMID 35709258]; CGAS (BioGRID) [PMID 30471916]; CHERP (BioGRID) [PMID 33961781]; COPS6 (IntAct/BioGRID/HPRD) [PMID 16169070]; CTCF (BioGRID) [PMID 33961781]; DCAF4 (BioGRID) [PMID 37689310]; DDRGK1 (BioGRID) [PMID 32807901]; DDX10 (BioGRID) [PMID 33961781]; DDX18 (BioGRID) [PMID 33961781]; DDX21 (BioGRID) [PMID 33961781]; DDX24 (BioGRID) [PMID 33961781, 35864588].
PRKRA interacts with DDX27 (BioGRID) [PMID 33961781]; DDX31 (BioGRID) [PMID 33961781]; DDX50 (BioGRID) [PMID 24778252, 33961781]; DDX51 (BioGRID) [PMID 33961781]; DDX54 (BioGRID) [PMID 33961781]; DDX55 (BioGRID) [PMID 33961781]; DDX56 (BioGRID) [PMID 33961781]; DGCR8 (IntAct/BioGRID) [PMID 28514442, 33961781]; DHX30 (BioGRID) [PMID 33961781]; DHX9 (BioGRID) [PMID 35271311]; DICER1 (IntAct/BioGRID/HPRD) [PMID 16424907, 21858095, 24778252, 33961781]; DKC1 (BioGRID) [PMID 33961781]; DRG1 (BioGRID) [PMID 35271311]; DUS2 (BioGRID) [PMID 18096616]; EBNA1BP2 (BioGRID) [PMID 24778252, 33961781]; EHD1 (BioGRID) [PMID 26344197]; EHHADH (IntAct/BioGRID) [PMID 32296183]; EIF2AK2 (BIND/IntAct/DIP/BioGRID/HPRD) [PMID 9687506, 11985496, 14585331, 16785445, 21903422, 23455922 and 4 more]; ELAVL2 (IntAct/BioGRID) [PMID 28514442, 33961781]; EPB41L4B (BioGRID) [PMID 33961781]; EPB41L5 (BioGRID) [PMID 33961781]; ESR1 (BioGRID) [PMID 33731348]; ESR2 (IntAct) [PMID 21182203]; FAM111A (BioGRID) [PMID 33961781]; FAM120A (BioGRID) [PMID 33961781].
PRKRA interacts with FBF1 (IntAct/BioGRID) [PMID 26638075]; FBXW7 (BioGRID) [PMID 33658012]; FCF1 (BioGRID) [PMID 33961781]; FGF13 (BioGRID) [PMID 33961781]; FGFBP1 (BioGRID) [PMID 33961781]; FOXA1 (BioGRID) [PMID 30572598]; FTSJ3 (BioGRID) [PMID 33961781]; FYTTD1 (BioGRID) [PMID 33961781]; G3BP1 (BioGRID) [PMID 26777405]; GAR1 (BioGRID) [PMID 33961781]; GDF9 (IntAct/BioGRID/HPRD) [PMID 16169070]; GLE1 (BioGRID) [PMID 33961781]; GLYR1 (BioGRID) [PMID 33961781]; GNL2 (BioGRID) [PMID 33961781]; GNL3 (BioGRID) [PMID 33961781]; GTPBP10 (BioGRID) [PMID 33961781]; GTPBP4 (BioGRID) [PMID 24778252, 33961781]; GZF1 (BioGRID) [PMID 33961781]; H1-0 (BioGRID) [PMID 24778252]; H1-1 (BioGRID) [PMID 33961781]; H1-2 (BioGRID) [PMID 33961781]; H1-4 (BioGRID) [PMID 33961781]; H2AC11 (BioGRID) [PMID 33961781]; H2AC13 (BioGRID) [PMID 33961781]; H2AC15 (BioGRID) [PMID 33961781].
PRKRA interacts with H2AC16 (BioGRID) [PMID 33961781]; H2AC17 (BioGRID) [PMID 33961781]; H2AC20 (BioGRID) [PMID 33961781]; H2AX (BioGRID) [PMID 33961781]; H2BC17 (BioGRID) [PMID 33961781]; H2BC5 (BioGRID) [PMID 33961781]; HERC5 (BioGRID) [PMID 33961781]; HMGN4 (BioGRID) [PMID 33961781]; HNRNPC (BioGRID) [PMID 33961781]; HNRNPCL1 (BioGRID) [PMID 33961781]; HNRNPM (BioGRID) [PMID 33961781]; HP1BP3 (BioGRID) [PMID 33961781]; HSPA8 (BioGRID) [PMID 32687490]; IFI16 (BioGRID) [PMID 25693804]; IFIH1 (IntAct/BioGRID) [PMID 28591694]; IFIT5 (BioGRID) [PMID 33961781]; IFRD2 (BioGRID) [PMID 24778252]; IGF2BP1 (IntAct/BioGRID) [PMID 17353931]; IL17B (BioGRID) [PMID 33961781]; ILF2 (IntAct/BioGRID) [PMID 26186194, 28514442, 33961781]; ILF3 (BioGRID) [PMID 33961781, 35271311]; IMP4 (BioGRID) [PMID 33961781]; ITFG1 (BioGRID) [PMID 25437307]; KMT2A (BioGRID) [PMID 33961781]; KNOP1 (BioGRID) [PMID 33961781].
PRKRA interacts with KRR1 (BioGRID) [PMID 33961781]; LAMP1 (BioGRID) [PMID 35271311]; LARP7 (BioGRID) [PMID 33961781]; LIN28A (IntAct/BioGRID) [PMID 33961781, 34816099]; LLPH (BioGRID) [PMID 33961781]; LNX1 (IntAct/BioGRID) [PMID 32296183]; LRRK2 (IntAct) [PMID 31046837]; LYAR (IntAct/BioGRID) [PMID 21516116, 25416956, 31515488, 33961781]; MAGEB10 (IntAct/BioGRID) [PMID 28514442, 33961781]; MAGEB2 (BioGRID) [PMID 33961781]; MAK16 (BioGRID) [PMID 33961781]; MAP3K14 (IntAct/BioGRID) [PMID 30833792]; MAP4K2 (BioGRID) [PMID 32640226]; MAP7D1 (BioGRID) [PMID 33961781]; MAPT (IntAct/BioGRID) [PMID 26269332, 35063084]; MAST1 (IntAct/BioGRID) [PMID 32707033]; MAX (BIND) [PMID 12808131]; MDC1 (BioGRID) [PMID 22990118]; MOV10 (BioGRID) [PMID 33961781]; MPHOSPH10 (BioGRID) [PMID 33961781]; MRM3 (BioGRID) [PMID 33961781]; MTPAP (BioGRID) [PMID 33961781]; MYBBP1A (BioGRID) [PMID 33961781]; MYC (BIND/BioGRID) [PMID 12808131, 29467282, 35013218]; MYCN (BioGRID) [PMID 35013218].
PRKRA interacts with MYEF2 (BioGRID) [PMID 33961781]; NCL (BioGRID) [PMID 33961781]; NEIL1 (BioGRID) [PMID 33961781]; NEIL3 (BioGRID) [PMID 35031058]; NHLRC2 (BioGRID) [PMID 31594818]; NIFK (BioGRID) [PMID 33961781]; NIP7 (BioGRID) [PMID 33961781]; NKRF (IntAct/BioGRID) [PMID 21900206, 32296183, 33961781, 34133714]; NLE1 (BioGRID) [PMID 33961781]; NOC2L (BioGRID) [PMID 33961781]; NOC3L (BioGRID) [PMID 24778252, 33961781]; NOL8 (BioGRID) [PMID 33961781]; NOM1 (BioGRID) [PMID 33961781]; NOP10 (BioGRID) [PMID 33961781]; NOP16 (BioGRID) [PMID 24778252, 33961781]; NOP2 (BioGRID) [PMID 33961781]; NOP53 (BioGRID) [PMID 33961781]; NPM1 (BioGRID) [PMID 35271311]; NPM3 (BioGRID) [PMID 33961781]; NSA2 (BioGRID) [PMID 33961781]; NSD2 (BioGRID) [PMID 33961781]; NSUN4 (BioGRID) [PMID 33961781]; NUP42 (BioGRID) [PMID 33961781]; NVL (BioGRID) [PMID 33961781]; OASL (BioGRID) [PMID 33961781].
PRKRA interacts with OBSL1 (BioGRID) [PMID 31343991]; ODF2 (IntAct) [PMID 35709258]; PABPC5 (BioGRID) [PMID 33961781]; PAK1IP1 (BioGRID) [PMID 33961781]; PCBP1 (BioGRID) [PMID 27684187]; PDCD11 (BioGRID) [PMID 33961781]; PIAS2 (IntAct/BioGRID) [PMID 32296183]; PLEKHA4 (BioGRID) [PMID 31091453]; POLR2G (IntAct/BioGRID) [PMID 21988832]; POLRMT (BioGRID) [PMID 33961781]; POP1 (BioGRID) [PMID 33961781]; PPAN (BioGRID) [PMID 33961781]; PPIE (BioGRID) [PMID 27684187]; PRDM10 (BioGRID) [PMID 33961781]; PRDM15 (BioGRID) [PMID 33961781]; PRKN (BioGRID) [PMID 35256949]; PRP4K (BioGRID) [PMID 33961781]; PRPSAP1 (IntAct/BioGRID) [PMID 17353931]; PRR11 (BioGRID) [PMID 33961781]; PRR3 (BioGRID) [PMID 33961781]; PTBP3 (BioGRID) [PMID 33961781]; PUM3 (BioGRID) [PMID 33961781]; PURA (BioGRID) [PMID 33961781]; PURB (BioGRID) [PMID 33961781]; PURG (BioGRID) [PMID 33961781].
PRKRA interacts with RABEPK (IntAct/BioGRID) [PMID 21900206]; RAF1 (BioGRID) [PMID 36244648]; RALYL (IntAct/BioGRID) [PMID 26186194, 28514442]; RARA (BioGRID) [PMID 35271311]; RASL10A (IntAct/BioGRID) [PMID 26186194, 28514442, 33961781]; RB1 (HPRD) [PMID 9010216]; RBM19 (BioGRID) [PMID 33961781]; RBM28 (BioGRID) [PMID 33961781]; RBM3 (BioGRID) [PMID 26472337]; RBM34 (IntAct/BioGRID) [PMID 24778252, 28514442, 33961781]; RBM39 (BioGRID) [PMID 28302793]; RBM4 (BioGRID) [PMID 33961781]; RBMX2 (BioGRID) [PMID 33961781]; RBPJ (BioGRID) [PMID 30967258]; RBPMS (BioGRID) [PMID 34133714]; RC3H1 (BioGRID) [PMID 30209976]; RC3H2 (BioGRID) [PMID 30209976]; REPIN1 (BioGRID) [PMID 33961781]; REXO4 (BioGRID) [PMID 33961781]; RFC1 (BioGRID) [PMID 33961781]; RIGI (IntAct/BioGRID) [PMID 23870315, 28591694]; RNF113A (BioGRID) [PMID 35819319]; RNF151 (BioGRID) [PMID 33961781]; RPF1 (BioGRID) [PMID 33961781]; RPF2 (BioGRID) [PMID 33961781].
PRKRA interacts with RPL10 (BioGRID) [PMID 33961781]; RPL10A (BioGRID) [PMID 33961781]; RPL11 (BioGRID) [PMID 33961781]; RPL12 (BioGRID) [PMID 33961781]; RPL13 (BioGRID) [PMID 33961781]; RPL13A (BioGRID) [PMID 33961781]; RPL14 (BioGRID) [PMID 33961781]; RPL15 (BioGRID) [PMID 33961781]; RPL17 (BioGRID) [PMID 33961781]; RPL18 (BioGRID) [PMID 33961781]; RPL18A (IntAct/BioGRID) [PMID 28514442, 33961781]; RPL19 (BioGRID) [PMID 33961781, 35271311]; RPL21 (BioGRID) [PMID 33961781]; RPL22 (BioGRID) [PMID 33961781]; RPL23A (BioGRID) [PMID 33961781]; RPL24 (BioGRID) [PMID 33961781]; RPL26 (BioGRID) [PMID 33961781]; RPL26L1 (BioGRID) [PMID 33961781]; RPL27 (BioGRID) [PMID 33961781]; RPL27A (BioGRID) [PMID 33961781]; RPL28 (BioGRID) [PMID 33961781]; RPL3 (BioGRID) [PMID 33961781]; RPL30 (IntAct/BioGRID) [PMID 28514442, 33961781]; RPL31 (BioGRID) [PMID 33961781]; RPL32 (BioGRID) [PMID 33961781].
PRKRA interacts with RPL34 (BioGRID) [PMID 33961781]; RPL35 (BioGRID) [PMID 33961781]; RPL35A (BioGRID) [PMID 33961781]; RPL36 (IntAct/BioGRID) [PMID 17353931, 33961781]; RPL36AL (BioGRID) [PMID 33961781]; RPL37A (BioGRID) [PMID 33961781]; RPL4 (BioGRID) [PMID 33961781]; RPL5 (BioGRID) [PMID 33961781]; RPL6 (BioGRID) [PMID 33961781]; RPL7 (BioGRID) [PMID 33961781]; RPL7A (BioGRID) [PMID 33961781]; RPL7L1 (BioGRID) [PMID 33961781]; RPL8 (BioGRID) [PMID 33961781]; RPL9 (BioGRID) [PMID 33961781]; RPL9P7 (BioGRID) [PMID 33961781]; RPL9P8 (BioGRID) [PMID 33961781]; RPLP0 (BioGRID) [PMID 33961781]; RPLP1 (BioGRID) [PMID 33961781]; RPLP2 (BioGRID) [PMID 33961781]; RPS11 (BioGRID) [PMID 33961781]; RPS13 (BioGRID) [PMID 33961781]; RPS14 (BioGRID) [PMID 33961781]; RPS15 (BioGRID) [PMID 33961781]; RPS2 (BioGRID) [PMID 33961781]; RPS23 (BioGRID) [PMID 33961781].
PRKRA interacts with RPS24 (BioGRID) [PMID 33961781]; RPS26 (BioGRID) [PMID 33961781]; RPS26P11 (BioGRID) [PMID 33961781]; RPS27A (BioGRID) [PMID 33961781]; RPS3A (BioGRID) [PMID 33961781]; RPS4Y2 (BioGRID) [PMID 33961781]; RPS6 (IntAct/BioGRID) [PMID 29568061, 33961781]; RPS8 (BioGRID) [PMID 33961781]; RPS9 (BioGRID) [PMID 33961781]; RRP15 (BioGRID) [PMID 33961781]; RRP1B (BioGRID) [PMID 33961781]; RRP8 (BioGRID) [PMID 33961781]; RRS1 (BioGRID) [PMID 33961781]; RSBN1 (BioGRID) [PMID 33961781]; RSBN1L (BioGRID) [PMID 33961781]; RSL1D1 (BioGRID) [PMID 33961781]; RSL24D1 (BioGRID) [PMID 33961781]; SCRIB (IntAct) [PMID 23853584]; SDAD1 (BioGRID) [PMID 33961781]; SETDB1 (IntAct/BioGRID/HPRD) [PMID 16169070]; SHC1 (IntAct/BioGRID) [PMID 21900206]; SIRT7 (BioGRID) [PMID 22586326]; SNCA (BioGRID) [PMID 36634849]; SNRNP70 (BioGRID) [PMID 29802200]; SNX5 (IntAct/BioGRID) [PMID 21900206].
PRKRA interacts with SOX2 (BioGRID) [PMID 34732716]; SPATS2 (BioGRID) [PMID 33961781]; SPATS2L (BioGRID) [PMID 33961781]; SPTY2D1 (BioGRID) [PMID 33961781]; SREK1 (BioGRID) [PMID 33961781]; SRP14 (BioGRID) [PMID 33961781]; SRP68 (BioGRID) [PMID 33961781, 35271311]; SRP72 (BioGRID) [PMID 33961781]; SRPK1 (BioGRID) [PMID 33961781]; SRPK2 (BioGRID) [PMID 33961781]; SRPK3 (IntAct/BioGRID) [PMID 23602568]; SRSF1 (BioGRID) [PMID 33961781]; SRSF3 (BioGRID) [PMID 33961781]; SRSF5 (BioGRID) [PMID 33961781]; SRSF6 (BioGRID) [PMID 33961781]; SRSF7 (BioGRID) [PMID 33961781]; STAU1 (IntAct/BioGRID) [PMID 23125841, 28514442, 29395067, 32296183, 33961781, 36232890]; STAU2 (BioGRID) [PMID 24778252, 33961781]; STRBP (IntAct/BioGRID) [PMID 28514442, 32296183, 33961781]; SURF6 (BioGRID) [PMID 33961781]; SYK (IntAct/BioGRID) [PMID 32707033]; SYNCRIP (IntAct/BioGRID) [PMID 17353931]; TAF1 (BIND) [PMID 12808131]; TAF1A (BioGRID) [PMID 33961781]; TAF1B (BioGRID) [PMID 33961781].
PRKRA interacts with TAF1C (BioGRID) [PMID 33961781]; TARBP2 (IntAct/BioGRID/HPRD) [PMID 16424907, 21900206, 24778252, 25416956, 25910212, 29231267 and 2 more]; TBL2 (BioGRID) [PMID 33961781]; TCOF1 (BioGRID) [PMID 24778252]; TENT4B (BioGRID) [PMID 33961781]; THAP12 (BioGRID) [PMID 33961781]; TIPARP (BioGRID) [PMID 35439318]; TIRAP (HPRD) [PMID 11526399]; TP53 (HPRD) [PMID 9010216]; TRIM25 (IntAct) [PMID 20064372, 22810585, 23853584]; TRIM28 (BioGRID) [PMID 29955894]; TRIM56 (BioGRID) [PMID 33961781]; TRIM67 (BioGRID) [PMID 36215168]; TRIP12 (BioGRID) [PMID 33961781]; TSPYL1 (BioGRID) [PMID 33961781]; TSPYL2 (BioGRID) [PMID 33961781]; TTF1 (BioGRID) [PMID 33961781]; TUBA8 (BioGRID) [PMID 32296183]; TUT7 (BioGRID) [PMID 33961781]; UBE2I (BioGRID) [PMID 22214662, 34133714]; UFL1 (BioGRID) [PMID 32807901]; URB1 (BioGRID) [PMID 33961781]; URB2 (BioGRID) [PMID 33961781]; USP42 (BioGRID) [PMID 33961781]; UTP23 (BioGRID) [PMID 33961781].
PRKRA interacts with UTP3 (BioGRID) [PMID 33961781]; WDR12 (BioGRID) [PMID 33961781]; WDR46 (BioGRID) [PMID 28514442, 33961781]; WDR5 (IntAct/BioGRID) [PMID 26496610, 33022573]; WDR74 (BioGRID) [PMID 33961781]; WWP2 (BioGRID) [PMID 31048545]; XRN1 (BioGRID) [PMID 33961781]; YBX3 (BioGRID) [PMID 33961781]; YTHDC2 (BioGRID) [PMID 33961781]; ZBTB11 (BioGRID) [PMID 33961781]; ZBTB2 (BioGRID) [PMID 33301849]; ZBTB24 (BioGRID) [PMID 33961781]; ZBTB48 (BioGRID) [PMID 33961781]; ZC3H10 (BioGRID) [PMID 33961781]; ZC3H18 (BioGRID) [PMID 29298432, 33961781]; ZC3HAV1 (BioGRID) [PMID 33961781]; ZCCHC7 (BioGRID) [PMID 33961781]; ZFP28 (IntAct/BioGRID) [PMID 21900206]; ZFP62 (BioGRID) [PMID 33961781]; ZKSCAN8 (BioGRID) [PMID 33961781]; ZMAT3 (IntAct/BioGRID) [PMID 25416956]; ZMAT4 (IntAct/BioGRID) [PMID 32296183, 33961781]; ZNF121 (BioGRID) [PMID 33961781]; ZNF16 (BioGRID) [PMID 33961781]; ZNF184 (BioGRID) [PMID 33961781].
PRKRA interacts with ZNF22 (BioGRID) [PMID 33961781]; ZNF346 (BioGRID) [PMID 24778252, 33961781]; ZNF420 (BioGRID) [PMID 33961781]; ZNF430 (BioGRID) [PMID 33961781]; ZNF445 (BioGRID) [PMID 33961781]; ZNF467 (BioGRID) [PMID 33961781]; ZNF48 (BioGRID) [PMID 33961781]; ZNF483 (BioGRID) [PMID 33961781]; ZNF512 (BioGRID) [PMID 33961781]; ZNF574 (BioGRID) [PMID 33961781]; ZNF646 (BioGRID) [PMID 33961781]; ZNF668 (BioGRID) [PMID 33961781]; ZNF746 (IntAct/BioGRID) [PMID 21900206]; ZNF768 (BioGRID) [PMID 33961781]; ZNF770 (BioGRID) [PMID 33961781]; ZNF771 (BioGRID) [PMID 33961781]; ZNF777 (BioGRID) [PMID 33961781]; ZNF791 (BioGRID) [PMID 33961781]; ZNF800 (BioGRID) [PMID 33961781]; ZNF845 (BioGRID) [PMID 33961781]; ZRANB1 (BioGRID) [PMID 35944360].
PRKRA is in a complex with AGO2 (IntAct) [PMID 14681455, 23661684]; DICER1 (IntAct) [PMID 14681455, 23661684].